Organism: Homo sapiens
Source: miEAA, GO Annotations indirect mature

microRNAs (319):
hsa-miR-4328, hsa-miR-411-3p, hsa-miR-130a-3p, hsa-miR-197-3p, hsa-miR-548g-5p, hsa-miR-145-5p, hsa-miR-4704-3p, hsa-miR-6894-5p, hsa-miR-6757-5p, hsa-miR-548t-5p, hsa-miR-2052, hsa-miR-5589-3p, hsa-miR-3192-5p, hsa-miR-3652, hsa-miR-548f-5p, hsa-miR-98-5p, hsa-miR-4524a-5p, hsa-miR-6805-3p, hsa-miR-7110-3p, hsa-miR-6884-5p, hsa-miR-770-5p, hsa-miR-4778-3p, hsa-miR-4742-3p, hsa-miR-4706, hsa-miR-181b-5p,
hsa-miR-30e-5p, hsa-miR-4735-5p, hsa-miR-203b-3p, hsa-miR-6840-3p, hsa-miR-18a-3p, hsa-miR-590-3p, hsa-miR-520d-3p, hsa-miR-656-3p, hsa-miR-8065, hsa-miR-93-5p, hsa-miR-3612, hsa-miR-4430, hsa-miR-2467-5p, hsa-miR-490-3p, hsa-miR-4639-5p, hsa-miR-4262, hsa-miR-1297, hsa-miR-215-5p, hsa-miR-203a-3p, hsa-miR-6875-3p, hsa-miR-519d-5p, hsa-miR-219a-1-3p, hsa-miR-155-5p, hsa-miR-6882-5p, hsa-miR-485-5p,
hsa-miR-744-5p, hsa-miR-26a-5p, hsa-miR-4252, hsa-miR-192-5p, hsa-miR-6765-5p, hsa-miR-103a-3p, hsa-miR-9500, hsa-miR-3691-3p, hsa-miR-194-5p, hsa-miR-302a-3p, hsa-miR-6807-5p, hsa-miR-6715b-3p, hsa-miR-363-3p, hsa-miR-548ba, hsa-miR-4505, hsa-miR-532-5p, hsa-miR-4674, hsa-miR-1468-3p, hsa-miR-3124-3p, hsa-miR-6814-5p, hsa-miR-571, hsa-miR-4722-5p, hsa-miR-769-5p, hsa-miR-548x-3p, hsa-miR-4715-5p,
hsa-miR-548o-3p, hsa-miR-3690, hsa-miR-1-3p, hsa-miR-5787, hsa-miR-30d-5p, hsa-miR-301b-3p, hsa-miR-23a-3p, hsa-miR-19a-3p, hsa-miR-1302, hsa-miR-759, hsa-miR-374b-3p, hsa-miR-373-3p, hsa-miR-5001-3p, hsa-miR-6504-5p, hsa-miR-200b-3p, hsa-miR-548aw, hsa-miR-29b-3p, hsa-miR-4797-5p, hsa-miR-6731-3p, hsa-miR-4684-5p, hsa-miR-6873-3p, hsa-miR-519e-5p, hsa-miR-7158-3p, hsa-miR-4749-5p, hsa-miR-1237-3p,
hsa-miR-4433a-3p, hsa-miR-519a-3p, hsa-miR-155-3p, hsa-miR-4295, hsa-miR-4768-3p, hsa-miR-372-3p, hsa-miR-4717-3p, hsa-miR-302c-3p, hsa-miR-520c-3p, hsa-miR-548ai, hsa-miR-6885-3p, hsa-miR-30a-3p, hsa-miR-380-3p, hsa-miR-29a-3p, hsa-miR-548ae-3p, hsa-miR-34a-5p, hsa-miR-361-5p, hsa-miR-302c-5p, hsa-miR-30c-5p, hsa-miR-5697, hsa-miR-298, hsa-miR-548ah-3p, hsa-miR-19b-3p, hsa-miR-6504-3p, hsa-miR-3923,
hsa-miR-302f, hsa-miR-3666, hsa-miR-130a-5p, hsa-miR-301a-3p, hsa-miR-548am-3p, hsa-miR-130b-3p, hsa-miR-23c, hsa-miR-4284, hsa-miR-5195-3p, hsa-miR-5584-5p, hsa-miR-650, hsa-miR-30a-5p, hsa-miR-181a-5p, hsa-miR-940, hsa-miR-503-5p, hsa-miR-218-5p, hsa-miR-579-3p, hsa-miR-103a-2-5p, hsa-miR-599, hsa-miR-1304-5p, hsa-miR-5694, hsa-miR-505-3p, hsa-miR-585-5p, hsa-miR-4524b-5p, hsa-miR-3161,
hsa-miR-3064-5p, hsa-miR-6812-3p, hsa-miR-4641, hsa-miR-512-3p, hsa-miR-4275, hsa-miR-4775, hsa-miR-16-5p, hsa-miR-1266-3p, hsa-miR-27a-3p, hsa-miR-5691, hsa-miR-30d-3p, hsa-miR-181c-5p, hsa-miR-5002-3p, hsa-miR-124-3p, hsa-miR-4254, hsa-miR-519c-3p, hsa-miR-1827, hsa-miR-302e, hsa-miR-576-5p, hsa-miR-296-3p, hsa-miR-5011-5p, hsa-miR-17-5p, hsa-miR-374a-3p, hsa-miR-4642, hsa-miR-519d-3p,
hsa-miR-3122, hsa-miR-384, hsa-miR-4659a-3p, hsa-miR-3675-3p, hsa-miR-6822-5p, hsa-miR-6877-3p, hsa-miR-486-5p, hsa-miR-26b-5p, hsa-miR-7155-3p, hsa-miR-588, hsa-miR-132-3p, hsa-miR-548ag, hsa-miR-8055, hsa-miR-200a-3p, hsa-miR-4713-5p, hsa-miR-367-3p, hsa-miR-302d-3p, hsa-miR-513b-5p, hsa-miR-1913, hsa-miR-548j-3p, hsa-miR-6844, hsa-miR-181d-5p, hsa-miR-149-5p, hsa-miR-5682, hsa-miR-629-3p,
hsa-miR-139-5p, hsa-miR-20b-3p, hsa-miR-92a-3p, hsa-miR-520b-3p, hsa-miR-23b-3p, hsa-miR-222-5p, hsa-miR-6817-3p, hsa-miR-6893-5p, hsa-miR-6722-5p, hsa-miR-4719, hsa-miR-8059, hsa-miR-20b-5p, hsa-miR-515-5p, hsa-miR-6818-5p, hsa-miR-4528, hsa-miR-32-5p, hsa-miR-335-5p, hsa-miR-624-5p, hsa-miR-665, hsa-miR-4695-5p, hsa-miR-3137, hsa-miR-6868-3p, hsa-miR-182-5p, hsa-miR-5580-5p, hsa-miR-1236-5p,
hsa-miR-5695, hsa-miR-144-3p, hsa-miR-152-3p, hsa-miR-182-3p, hsa-miR-24-3p, hsa-miR-4701-5p, hsa-miR-338-3p, hsa-miR-6501-3p, hsa-miR-324-3p, hsa-miR-186-3p, hsa-miR-29c-3p, hsa-miR-106a-5p, hsa-miR-3913-5p, hsa-miR-510-3p, hsa-miR-129-5p, hsa-miR-223-5p, hsa-miR-20a-5p, hsa-miR-570-5p, hsa-miR-379-3p, hsa-miR-3136-3p, hsa-miR-376c-3p, hsa-miR-520a-3p, hsa-miR-4695-3p, hsa-miR-4734, hsa-miR-1539,
hsa-miR-3193, hsa-miR-548x-5p, hsa-miR-6081, hsa-miR-1225-3p, hsa-miR-4425, hsa-miR-3975, hsa-miR-4649-3p, hsa-miR-3529-3p, hsa-miR-4433b-3p, hsa-miR-5007-5p, hsa-miR-519b-3p, hsa-miR-3977, hsa-miR-4698, hsa-miR-150-5p, hsa-miR-6808-5p, hsa-miR-106b-5p, hsa-miR-1248, hsa-miR-92a-1-5p, hsa-miR-135a-3p, hsa-miR-4727-5p, hsa-miR-6867-3p, hsa-miR-3188, hsa-miR-3143, hsa-miR-190a-3p, hsa-miR-223-3p,
hsa-miR-2116-3p, hsa-miR-664b-3p, hsa-miR-4471, hsa-miR-5683, hsa-miR-548az-5p, hsa-miR-4659b-3p, hsa-miR-532-3p, hsa-miR-6823-5p, hsa-miR-4786-5p, hsa-miR-4465, hsa-miR-302b-3p, hsa-miR-520e-3p, hsa-miR-25-3p, hsa-miR-4495, hsa-miR-6845-3p, hsa-miR-200c-3p, hsa-miR-107, hsa-miR-30b-5p, hsa-miR-548aj-5p, hsa-miR-1323, hsa-miR-1976, hsa-miR-101-3p, hsa-miR-335-3p, hsa-miR-128-3p, hsa-miR-649,
hsa-miR-4437, hsa-miR-526b-3p, hsa-miR-6750-5p, hsa-miR-454-3p, hsa-miR-323a-3p, hsa-miR-6819-3p, hsa-miR-122-5p, hsa-miR-6738-3p, hsa-miR-1233-3p, hsa-miR-6834-3p, hsa-miR-1303, hsa-miR-6842-3p, hsa-miR-4312, hsa-miR-30e-3p, hsa-miR-4298, hsa-miR-3663-3p, hsa-miR-548aq-3p, hsa-miR-7159-3p, hsa-miR-548aj-3p

microRNA set: positive regulation of epidermal growth factor-activated receptor activity (GO:0045741)
